Disease: Charcot-Marie-tooth disease axonal type 2FF
Species: Rattus norvegicus
Database: Rat Genome Database disease ontology annotations
Description: A Charcot-Marie-Tooth disease type 2 characterized by early-childhood onset of difficulties walking or running due to atrophy and weakness of the lower limbs that has material basis in heterozygous mutation in the CADM3 gene on chromosome 1q21. Additional symptoms include foot and ankle deformities requiring surgery or walking aids, variable distal sensory impairment, and prominent involvement of the upper limbs, with weakness and atrophy of the forearm, wrist, and intrinsic hand muscles.
Identifier: DOID:0070836
Synonyms: Charcot-Marie-Tooth disease type 2FF; Charcot-Marie-Tooth neuropathy type 2FF; CMT2FF
Parent terms: is a Charcot-Marie-Tooth disease type 2; is a autosomal dominant disease
Evidence codes: ISO sequence orthology

Genes annotated directly (1):
- Cadm3 (cell adhesion molecule 3): ISO from OMIM; ISO from ClinVar PMID:25741868
